Macaca radiata: curated Gene Ontology annotations
Source: UniProt-GOA
Evidence codes: EXP inferred from experiment; ISS sequence or structural similarity

binding of sperm to zona pellucida (biological process, GO:0007339)
- ZP3 (Zona pellucida sperm-binding protein 3): involved in, ISS
- ZP2 (Zona pellucida sperm-binding protein 2): involved in, ISS PMID:22472438

blastocyst formation (biological process, GO:0001825)
- ZP3: involved in, ISS

egg coat formation (biological process, GO:0035803)
- ZP3: involved in, ISS

humoral immune response mediated by circulating immunoglobulin (biological process, GO:0002455)
- ZP3: involved in, ISS

melanin biosynthetic process (biological process, GO:0042438)
- ASIP (Agouti-signaling protein): involved in, ISS

negative regulation of DNA-templated transcription (biological process, GO:0045892)
- ZP3: involved in, ISS

negative regulation of adenylate cyclase-activating G protein-coupled receptor signaling pathway (biological process, GO:0106072)
- ASIP: involved in, ISS

negative regulation of binding of sperm to zona pellucida (biological process, GO:2000360)
- ZP3: involved in, ISS

oocyte development (biological process, GO:0048599)
- ZP3: involved in, ISS

positive regulation of DNA-templated transcription (biological process, GO:0045893)
- ZP3: involved in, ISS

positive regulation of T cell proliferation (biological process, GO:0042102)
- ZP3: involved in, ISS

positive regulation of acrosomal vesicle exocytosis (biological process, GO:2000368)
- ZP3: involved in, ISS

positive regulation of acrosome reaction (biological process, GO:2000344)
- ZP3: involved in, ISS

positive regulation of antral ovarian follicle growth (biological process, GO:2000388)
- ZP3: involved in, ISS

positive regulation of humoral immune response (biological process, GO:0002922)
- ZP3: involved in, ISS

positive regulation of inflammatory response (biological process, GO:0050729)
- ZP3: involved in, ISS

positive regulation of interleukin-4 production (biological process, GO:0032753)
- ZP3: involved in, ISS

positive regulation of leukocyte migration (biological process, GO:0002687)
- ZP3: involved in, ISS

positive regulation of ovarian follicle development (biological process, GO:2000386)
- ZP3: involved in, ISS

positive regulation of type II interferon production (biological process, GO:0032729)
- ZP3: involved in, ISS

positive regulation of type IV hypersensitivity (biological process, GO:0001809)
- ZP3: involved in, ISS

prevention of polyspermy (biological process, GO:0060468)
- ZP2: involved in, ISS PMID:22472438

egg coat (cellular component, GO:0035805)
- ZP3: located in, ISS
- ZP2: located in, EXP PMID:9590540; located in, ISS

endoplasmic reticulum (cellular component, GO:0005783)
- ZP2: located in, ISS

extracellular matrix (cellular component, GO:0031012)
- ZP3: located in, ISS
- ZP2: located in, ISS

extracellular region (cellular component, GO:0005576)
- ZP3: located in, ISS
- ASIP: located in, ISS

multivesicular body (cellular component, GO:0005771)
- ZP2: located in, ISS

plasma membrane (cellular component, GO:0005886)
- ZP3: located in, ISS
- ZP2: located in, ISS

carbohydrate binding (molecular function, GO:0030246)
- ZP3: enables, ISS

receptor antagonist activity (molecular function, GO:0048019)
- ASIP: enables, ISS

receptor ligand activity (molecular function, GO:0048018)
- ZP3: enables, ISS

structural constituent of egg coat (molecular function, GO:0035804)
- ZP3: enables, ISS
- ZP2: enables, ISS

type 1 melanocortin receptor binding (molecular function, GO:0070996)
- ASIP: enables, ISS
